Compound: PD217863
Species: Homo sapiens
Database: Probes & Drugs

Targets (13):
- CA1 (carbonic anhydrase 1): biochemical pActivity 5.62
- CA12 (carbonic anhydrase 12): biochemical pActivity 5.03
- CA13 (carbonic anhydrase 13): biochemical pActivity 5.01
- CA14 (carbonic anhydrase 14): biochemical pActivity 5.48
- CA15: biochemical pActivity 5.43
- CA2 (carbonic anhydrase 2): biochemical pActivity 5.74
- CA3 (carbonic anhydrase 3): biochemical pActivity 5.23
- CA4 (carbonic anhydrase 4): biochemical pActivity 5.41
- CA5A (carbonic anhydrase 5A): biochemical pActivity 5.64
- CA5B (carbonic anhydrase 5B): biochemical pActivity 5.61
- CA6 (carbonic anhydrase 6): biochemical pActivity 5.07
- CA7 (carbonic anhydrase 7): biochemical pActivity 5.1
- CA9 (carbonic anhydrase 9): biochemical pActivity 5.47
